GO term: copper ion transport
Species: Bos taurus
Database: Gene Ontology annotations
Description: The directed movement of copper (Cu) ions into, out of or within a cell, or between cells, by means of some agent such as a transporter or pore.
Identifier: GO:0006825
Parent terms: is a transition metal ion transport
Child terms with annotated genes: copper ion import (4); copper ion transmembrane transport (6)
Aspect: biological process
Evidence codes: IEA electronic annotation

Genes annotated directly: involved in, IEA (5):
ATP7A, SLC30A1, SLC31A2, ATP7B, SLC31A1

Further genes annotated to more specific terms (4):
SLC46A3 STEAP4 STEAP3 SLC39A11
